Organism: Mus musculus
Source: MSigDB 2026.2.Mm, GO biological process

Members (32):
Tgfbr2 Inhba Ces1f Rorc Nfe2l1 Gpld1 Pck1 Smo Dag1 Akt1 Vamp2 Rora F7 Ccl3 Abca1 Lrp6 Tgfbr1 Mlc1 Fabp1 Cyp7a1 Ces1e Insig2 Ptch1 Tgfb1 Smad2
Inhbb Ces1a Pmvk Osbpl7 Ccr5 Gpr155 Insig1

Gene list: GOBP_RESPONSE_TO_STEROL
response to sterol
Exact source: GO:0036314
